Organism: Homo sapiens
Source: Harmonizome dataset HMDB Metabolites of Enzymes
Set type: metabolite
Association: protein-metabolite associations by manual literature curation
Measurement: association by literature curation

Genes (34):
APOA1, PLB1, LIPC, PNPLA4, LIPF, SLC27A1, APOE, MGLL, CEL, APOA5, PNPLA3, PNLIPRP2, APOA4, MOGAT3, LIPA, CPT1B, CES1, P4HB, PNLIPRP1, MOGAT1, CPT2, APOB, CD36, PNLIP, DGAT1,
DGAT2, CPT1A, LIPE, MTTP, LPL, CETP, LIPG, MOGAT2, APOC3

Set: TG(22:1(13Z)/18:1(11Z)/22:6(4Z,7Z,10Z,13Z,16Z,19Z))
Link: http://www.hmdb.ca/metabolites/HMDB51576
